# G protein-coupled glutamate receptor signaling pathway

Organism: Caenorhabditis elegans
Source: Gene Ontology annotations
Aspect: biological process
Evidence codes: IBA biological aspect of ancestor

A G protein-coupled receptor signaling pathway initiated by glutamate binding to its receptor on the surface of a target cell, and ending with the regulation of a downstream cellular process.

Genes annotated directly: involved in, IBA (5):
mgl-2, F35H10.10, C30A5.10, mgl-1, mgl-3

Identifier: GO:0007216
Synonyms: G-protein coupled glutamate receptor signaling pathway; metabotropic glutamate receptor signaling pathway; metabotropic glutamate receptor signalling pathway
Parent terms: is a G protein-coupled receptor signaling pathway; is a glutamate receptor signaling pathway
Child terms with annotated genes: adenylate cyclase-inhibiting G protein-coupled glutamate receptor signaling pathway (5)
